Gene set: Hematopoietic HL-60 BTO:0000738 P001904
Species: Homo sapiens
Database: Enrichr library ProteomicsDB 2020
Set type: proteins with high abundance in a cell line or tissue by mass spectrometry
Resource: https://www.proteomicsdb.org/

Genes (200):
BARD1, ALDOA, TTC31, KDM6A, GGT1, NDEL1, PARK7, CST7, TNRC18, DUT, MSH5, UBE2L3, TSPAN10, ABRACL, SLC75A1, SLC4A2, AHDC1, FCER1G, CANX, BPI, HMGB1, OSTF1, SIRAL2, ALOX5AP, PXK,
THAP2, PNP, CORO1A, LRRC58, PIK3C2G, HSP90AB1, ENO1, PYGL, ARHGDIB, MSN, C9orf43, PPIA, PGD, LAMP1, LATS1, PHF12, GTF2IRD1, PGM2, TTC21B, TALDO1, STMN1, MSRB3, TYROBP, TRERF1, SIK2,
LDHB, HPRT1, FAAP100, PPP1R14B, SNX3, TNRC6C, FAHD2A, TARS1, ANXA11, EIF2B5, CHD6, CCDC102A, CSTA, MYADM, PDIA6, NEDD8, PYCARD, ARPC5, MFSD1, TPRKB, MGST2, INPPL1, PLXNA2, KHSRP, CD68,
TBX3, TKT, EEF2, REST, ZBTB2, CFL1, DAD1, RPN1, CREG1, TRIM72, CAT, HSP90AA4P, ADSL, AZU1, ATP10D, ACTBL2, KIF11, CYBB, ARHGAP39, EPC1, ARPC2, SUPT6H, ME2, RHOG, VPS35,
UBE2M, CARD9, STMN2, MPO, GPI, ARPC4, POLI, WARS1, SNX14, PGAM1, ELANE, EBP, SLC19A1, P4HB, LARP6, LSM5, TPCN1, PDCD5, PCBP1, LCP1, GMFG, SND1, ARF1, ANKRD22, STARD13,
METTL1, LAMP2, IMPA2, HSP90AA1, FADS2, MPST, SENP6, MANSC1, CASZ1, PHF21A, RNPEP, GDI2, ITGB8, USP40, CSPP1, SPN, CUTA, TRIM14, CALR, DBI, SREBF2, SLC37A4, GTSF1, LYZ, MAD2L1BP,
CLIC1, ARPC3, ADAT1, CBFA2T2, ACSL4, ACTR2, GAPDH, AK2, PPIB, CD4, ANXA6, ARHGDIA, APEH, ALG3, SLFN11, SCG2, AGTRAP, PTPN6, CYP4F22, TMEM205, GLRX, CPAP, MINK1, APEX1, BCOR,
SORBS3, VAMP8, CLEC11A, KDM5A, NUDT21, RGL2, SNRNP35, RNH1, MDH1, FBXO11, LYST, EVI5, EMP3, CAPZB, HMGB2, SYNGR1, LMTK2, ACY3, RRM1, MPP2, SERPINB10, SFPQ, OSTC, MOB2, RAC2
